microRNA set: beta-catenin-TCF complex (GO:1990907)
Species: Mus musculus
Database: miEAA, GO Annotations indirect mature

microRNAs (48):
mmu-miR-466o-3p, mmu-miR-155-5p, mmu-miR-3078-5p, mmu-miR-124-3p, mmu-miR-211-5p, mmu-miR-466f-3p, mmu-miR-210-3p, mmu-miR-541-5p, mmu-miR-466i-3p, mmu-miR-185-5p, mmu-miR-24-3p, mmu-miR-410-3p, mmu-miR-17-5p, mmu-miR-344d-3p, mmu-miR-190a-5p, mmu-miR-1192, mmu-miR-449a-5p, mmu-miR-203-5p, mmu-miR-26a-5p, mmu-miR-204-5p, mmu-miR-3097-3p, mmu-miR-7b-5p, mmu-miR-181a-5p, mmu-miR-1969, mmu-miR-30e-5p,
mmu-miR-421-3p, mmu-miR-324-3p, mmu-miR-717, mmu-miR-690, mmu-miR-335-3p, mmu-miR-9-5p, mmu-miR-340-5p, mmu-miR-329-3p, mmu-miR-703, mmu-miR-301b-3p, mmu-miR-425-5p, mmu-miR-26b-5p, mmu-miR-495-3p, mmu-miR-335-5p, mmu-miR-491-5p, mmu-miR-680, mmu-miR-434-3p, mmu-miR-344e-3p, mmu-miR-200a-3p, mmu-miR-15a-5p, mmu-miR-466m-3p, mmu-miR-362-3p, mmu-miR-362-5p
